Transcription factor: HOXB13 (homeobox B13)
Species: Homo sapiens
Database: ChEA3 tissue library, brain
Content: genes co-expressed with the factor in samples of this tissue

Co-expressed genes (300):
UBE2Q2P12, ACTG1P17, ALG1L1P, SLC4A1APP1, MSMP, NDUFA8P1, AC114776.1, KRT85, PRAC2, PMS2P1, F2RL3, MTCYBP18, GBP4, SHISAL2A, RAB40B, HLA-F, ZNF66, PTMAP1, AGR2, CYP1A2, LST1, KRT4, TIGD1, SLC4A1AP, SSTR5,
ELOA3BP, HLA-V, CFAP69, ADGRF1, KRT81, HRG, LMOD3, GPR21, RP4-800G7.2, MYLK3, RP11-749H20.3, TPH2, TFF2, SPTLC3, RP11-536C10.3, NXNL2, KCNE4, KYNU, RP11-829H16.5, BMS1P1, RP11-89K11.1, PLA2G4C, SERPINB7, RP11-1113L8.6, HTN1,
KLRD1, DELEC1, ANKRD36, CLN3, RP11-484L7.2, SLC35B4, SPDEF, RP1-217P22.2, RP11-475E11.9, ZNF471, KCNK6, ZC3H11D, XAF1, SLFN12L, POU2AF1, TMPRSS11B, RP11-455G16.1, ZNF143, KRT37, SCP2, ANKRD36C, AP002962.1, GSG1, SPAG1, POLR2J3,
EPPIN, PARP15, LRRIQ1, REXO1L1P, TMEM212, TECRL, ZNF674, IYD, ATP10B, TEX35, LCN15, PDE6A, CLEC4E, RP4-673D20.3, SPATA6L, OR8G5, PRRG4, ADAM32, ATP8B3, FCRL5, FZD8, POLA1, SFT2D2, MGAT4C, KIF15,
MC2R, CFTR, CYSLTR1, ACOXL, MAPK13, ZNF195, OR4A46P, AKR1B15, CPN2, ARHGAP15, FBXO15, AC007906.1, RP13-685P2.8, KRT87P, HNRNPA1P54, OPHN1, NPIPA7, TRAPPC3L, SCAPER, ACOT11, RP11-697N18.3, NIBAN3, TAC4, IRGM, OPRD1,
AC080125.1, KRTAP4-9, FRK, AC008565.1, SDAD1P4, FAM228B, SHISA9, RP11-307A17.2, DKK1, RP11-381O7.3, MARCKSL1P2, HLA-L, CLN5, ZNF154, PLA2G7, PRPF3, TMC2, PNLIPRP1, RP3-393P12.1, TNFRSF13C, WDPCP, ATXN3, DYNLT2, RPL7L1P11, PMS2,
TCAF2, ANKRD36B, NOPCHAP1, PTGR3, ERVW-1, RP11-267M23.6, RBM25, STAG3L3, MORC4, ACSM2A, FAM241A, GADL1, FSIP2, TPCN2, MIPOL1, SZT2, RPL12P30, ODF2L, CCDC125, MLANA, DCAF4L2, CLEC7A, GSDMA, CFLAR, SLC14A2,
TOGARAM2, RP1L1, TAS2R14, HELB, NBPF11, MAB21L3, CFAP74, KB-1396H2.2, ACSF3, LINC02898, SUN3, SPN, DYNAP, OLA1P3, GCSAML, HNF4A, ADH4, C1orf167, AC244489.1, CCAR1, SLC35A3, ASTN2, CUBN, INSL6, RDH16,
AMD1P4, SH3GL1P1, FYB2, ZNF557, INTU, ABCA9, PRDM7, PCDHA4, RP11-286N22.8, SLC25A30, CCDC122, TEX9, NEURL3, RP11-461G12.2, AC104451.2, VNN3P, UBE2Q2P2, SFXN2, NOX5, MBD5, KIR3DX1, LYPD5, HTN3, ANKS4B, ANKLE1,
RP11-8L18.2, CYP3A5, CHP2, HSD17B2, SKINT1L, CASP10, CA5A, FCN1, C4BPB, EFCAB5, CTD-2554C21.2, ZNF682, DGKA, MPPED2, WDR90, RPAP2, MCOLN3, PUS7L, SRD5A1, MDS2, TMEM131L, CASP14, RP11-216M21.1, MTRFR, ALPK1,
NPIPA8, GRAMD4P3, CTD-2206N4.4, LCLAT1, REL, CR2, RANBP6, CRYBB2P1, LRRC74B, PLEKHA5, CEP112, BEND2, SMG1P4, APOBEC3C, POTEC, FNBP4, CDH17, USHBP1, RP1-130L23.1, CYP2C9, L2HGDH, LDHAL6CP, RP11-12A20.7, ZNF556, CTD-2062F14.2,
IGFL4, WTIP, ZNF793, TCF4, GALR1, NUPR1, RPS11P6, THAP12P9, MYO6, C2orf81, CFAP221, AL023806.1, KRT75, AGAP7P, ZNF37A, RP11-484L7.1, HHLA1, TSPAN1, ADGRE2, SH2D3A, TMEM45B, CATIP, POU2F3, AC073333.1, EML6
